# ganglion cell

Organism: Drosophila melanogaster
Source: Alliance of Genome Resources curated wild-type expression

The neuron of a ganglion.

Genes expressed here (1):
- pros (prospero): (third instar larval stage, RNA in situ) PMID:21552484; (third instar larval stage, immunohistochemistry) PMID:21552484

Identifier: FBbt:00005138
Parent terms: is a neuron; part of ganglion
